# P-type manganese transporter activity

Organism: Mus musculus
Source: Gene Ontology annotations
Aspect: molecular function
Evidence codes: IEA electronic annotation; ISO sequence orthology; ISS sequence or structural similarity

Enables the transfer of a solute or solutes from one side of a membrane to the other according to the reaction: ATP + H2O + Mn2+(in) = ADP + H+ + Mn2+(out) + phosphate.

Genes annotated directly (2):
- Atp2c1 (ATPase, Ca++-sequestering): enables, ISS; IEA; ISO
- Atp2c2 (ATPase, Ca++ transporting, type 2C, member 2): enables, ISS; IEA; ISO

Identifier: GO:0140613
Parent terms: is a manganese ion transmembrane transporter activity; is a P-type ion transporter activity; is a ATPase-coupled monoatomic cation transmembrane transporter activity
